Organism: Caenorhabditis elegans
Source: Alliance of Genome Resources disease annotations
Evidence codes: IEA electronic annotation

Associated genes (1):
- deb-1 (Vinculin): implicated via orthology, IEA based on VCL (Hsa)

Disease: dilated cardiomyopathy 1W
A dilated cardiomyopathy that has material basis in mutation in the VCL gene on chromosome 10q22.2.
Identifier: DOID:0110446
Synonyms: CMD1W
Parent terms: is a monogenic disease; is a dilated cardiomyopathy
